CORUM Protein Complexes
Organism: Homo sapiens
Source: Harmonizome
Proteins participating in complexes by manual literature curation

## Ubiquitin E3 ligase (DDB1, DDB2, CUL4A, CUL4B, RBX1)
Genes: CUL4A, CUL4B, DDB1, DDB2, RBX1

## STAGA core complex (SPT3-TAF9-GCN5 acetyltransferase complex)
Genes: KAT2A, SUPT3H, TAF9

## p32-CBF-DNA complex
Genes: C1QBP, NFYA, NFYB, NFYC

## TEAD2-YAP DNA-protein complex
Genes: TEAD2, YAP1

## Ubiquitin E3 ligase (SIAH1, SIP, SKP1A, TBL1X)
Genes: CACYBP, SIAH1, SKP1, TBL1X

## Prolyl 4-hydroxylase (alpha(I)-type)
Genes: P4HA1, P4HB

## ER-alpha-c-Jun complex
Genes: ESR1, JUN

## Death-inducing signaling complex DISC (type I cells associated), stimulated
Genes: CASP8, FADD, FAS

## FIB-associated protein complex
Genes: C1QBP, FBL, PRMT1, PRMT5, TUBA1A, TUBB1

## Dolichol-phosphate mannose (DPM) synthase
Genes: DPM1, DPM2, DPM3

## PDGFRA-PLC-gamma-1-PI3K-SHP-2 complex, PDGF stimulated
A protein complex that contains the platelet-derived growth factor alpha receptor (alphaPDGFR; PDGFRA), phospholipase C-gamma-1 (PLC-gamma-1), phosphatidylinositol 3-kinase (PI3K) and the adaptor protein SHP-2, and is involved signaling via the PDGFR signaling pathway. (Gene Ontology, GO_0070719)
Genes: PDGFRA, PIK3R1, PLCG1, PTPN11

## BANF1 homodimer protein
Genes: BANF1

## Cohesin complex, incomplete (Rec8, Crest/Ss18I1)
Genes: REC8, SS18L1

## p300-MDM2-p53 protein complex
Genes: EP300, MDM2, TP53

## Skeletal muscle sarcoglycan complex SGC, alpha-beta-gamma-delta
Genes: SGCA, SGCB, SGCD, SGCG

## BASC (Ab C-20) complex (BRCA1-associated genome surveillance complex)
Genes: BRCA1, MSH6, RAD50

## APC-Axin-1-beta-catenin complex
A cytoplasmic protein complex containing glycogen synthase kinase-3-beta (GSK-3-beta), the adenomatous polyposis coli protein (APC), and the scaffolding protein axin, among others; phosphorylates beta-catenin, targets it for degradation by the proteasome. (Gene Ontology, GO_0030877)
Genes: APC, AXIN1, CTNNB1

## Scrib-beta-PIX-GIT1 complex
Genes: ARHGEF7, GIT1, SCRIB

## MutL-beta complex
A heterodimer involved in the recognition of base-base and small insertion/deletion mismatches. In human the complex consists of two subunits, MLH1 and PMS1. (Gene Ontology, GO_0032390)
Genes: MLH1, PMS1

## I(kappa)B(alpha)-NF(kappa)Bp50-NF(kappa)Bp65 complex
Genes: NFKB1, NFKBIA, RELA

## MTA1-HDAC core complex
Genes: HDAC1, HDAC2, MTA1, RBBP4, RBBP7

## BLOC-3 (biogenesis of lysosome-related organelles complex 3)
Genes: HPS1, HPS4

## Heterotrimeric G protein complex (GNG2, GNB1, GNAS)
Genes: GNAS, GNB1, GNG2

## Bash-Bnas2/Cmtm3-Btk-Erk2 complex
Genes: BLNK, BTK, CMTM3, MAPK1

## Polycystin-1-E-cadherin-beta-catenin complex
Genes: CDH1, CTNNB1, PKD1

## TRF-Rap1 complex I, 2MD
Genes: POT1, TERF1, TERF2, TERF2IP, TINF2, TNKS

## CBF-DNA complex
Genes: NFYA, NFYB, NFYC

## G protein complex (HDAC4, GNB1, GNG2)
Genes: GNB1, GNG2, HDAC4

## Ksr1-Mek-Braf complex, EGF induced
Genes: BRAF, KSR1

## LINC core complex
Genes: LIN37, LIN52, LIN54, LIN9, RBBP4

